ATPase-coupled transmembrane transporter activity
Homo sapiens, Gene Ontology annotations

Primary active transporter of a solute across a membrane, via the reaction: ATP + H2O = ADP + phosphate, to directly drive the transport of a substance across a membrane. The transport protein may be transiently phosphorylated (P-type transporters), or not (ABC-type transporters and other families of transporters). Primary active transport occurs up the solute's concentration gradient and is driven by a primary energy source.

Identifier: GO:0042626
Synonyms: ATP-coupled transmembrane transporter activity; ATP-dependent transmembrane transporter activity; ATPase activity, coupled to transmembrane movement of substances
Parent terms: is a primary active transmembrane transporter activity; is a ATP-dependent activity
Child terms with annotated genes: ATPase-coupled monoatomic cation transmembrane transporter activity (54); ATPase-coupled carboxylic acid transmembrane transporter activity (4); ATPase-coupled lipid transmembrane transporter activity (9); ATPase-coupled ion transmembrane transporter activity (24); P-type transmembrane transporter activity (25); ABC-type transporter activity (51)
Aspect: molecular function
Evidence codes: IBA biological aspect of ancestor; IDA direct assay; IEA electronic annotation; IMP mutant phenotype; NAS non-traceable author statement; TAS traceable author statement

Genes annotated directly (21):
- ABCA1 (ATP binding cassette subfamily A member 1): enables, IBA; IEA
- ABCA2 (ATP binding cassette subfamily A member 2): enables, NAS PMID:7766993; IBA
- ABCA4 (ATP binding cassette subfamily A member 4): enables, TAS PMID:9054934; IBA
- ABCA8 (ATP binding cassette subfamily A member 8): enables, TAS; IBA
- ABCB1 (ATP binding cassette subfamily B member 1): enables, IDA PMID:28757552; TAS PMID:3022150; TAS; IBA
- ABCB4 (ATP binding cassette subfamily B member 4): enables, IDA PMID:17523162; TAS PMID:7912658; IMP PMID:8898203; IBA
- ABCB5 (ATP binding cassette subfamily B member 5): enables, TAS; IBA
- ABCB7 (ATP binding cassette subfamily B member 7): enables, TAS PMID:9621516; IBA
- ABCC2 (ATP binding cassette subfamily C member 2): enables, IDA PMID:11500505; TAS PMID:7559771; TAS
- ABCC3 (ATP binding cassette subfamily C member 3): enables, IDA PMID:19334674; TAS
- ABCC4 (ATP binding cassette subfamily C member 4 (PEL blood group)): enables, IDA PMID:15364914; IDA PMID:15454390; TAS; IEA
- ABCC6 (ATP binding cassette subfamily C member 6): enables, IDA PMID:11880368; TAS PMID:8912525; TAS
- ABCC9 (ATP binding cassette subfamily C member 9): enables, IDA PMID:26181369; TAS
- ABCD1 (ATP binding cassette subfamily D member 1): enables, IDA PMID:29397936; NAS PMID:8441467; IEA; IBA
- ABCD2 (ATP binding cassette subfamily D member 2): enables, IDA PMID:16946495; IDA PMID:29397936; IBA
- ABCD3 (ATP binding cassette subfamily D member 3): enables, IDA PMID:29397936; IEA; IBA
- ABCD4 (ATP binding cassette subfamily D member 4): enables, NAS PMID:9266848; IBA
- ABCG2 (ATP binding cassette subfamily G member 2 (JR blood group)): enables, IMP PMID:28554189; IMP PMID:30405239; IBA
- ABCG5 (ATP binding cassette subfamily G member 5): enables, IDA PMID:27144356; IBA
- ABCG8 (ATP binding cassette subfamily G member 8): enables, IDA PMID:27144356; IBA
- RALBP1 (ralA binding protein 1): enables, IDA PMID:10924126; TAS (occurs in erythrocyte) PMID:11437348

Genes annotated directly: enables, TAS (5):
- ABCC1 (ATP binding cassette subfamily C member 1 (ABCC1 blood group))
- ABCC10 (ATP binding cassette subfamily C member 10)
- CFTR (CF transmembrane conductance regulator)
- ABCC11 (ATP binding cassette subfamily C member 11)
- ABCC5 (ATP binding cassette subfamily C member 5)

Genes annotated directly: enables, IBA (9):
- ABCA10 (ATP binding cassette subfamily A member 10)
- ABCA12 (ATP binding cassette subfamily A member 12)
- ABCA13 (ATP binding cassette subfamily A member 13)
- ABCA3 (ATP binding cassette subfamily A member 3)
- ABCA5 (ATP binding cassette subfamily A member 5)
- ABCA6 (ATP binding cassette subfamily A member 6)
- ABCA7 (ATP binding cassette subfamily A member 7)
- ABCA9 (ATP binding cassette subfamily A member 9)
- ABCB8 (ATP binding cassette subfamily B member 8)

Further genes annotated to more specific terms (64):
- ATP12A (ATPase H+/K+ transporting non-gastric alpha2 subunit)
- ATP1A1 (ATPase Na+/K+ transporting subunit alpha 1)
- ATP2B4 (ATPase plasma membrane Ca2+ transporting 4)
- ATP2B2 (ATPase plasma membrane Ca2+ transporting 2)
- ATP6V0B (ATPase H+ transporting V0 subunit b)
- ATP2A1 (ATPase sarcoplasmic/endoplasmic reticulum Ca2+ transporting 1)
- KCNJ8 (potassium inwardly rectifying channel subfamily J member 8)
- ATP6V0C (ATPase H+ transporting V0 subunit c)
- TAP1 (transporter 1, ATP binding cassette subfamily B member)
- ATP6V1G1 (ATPase H+ transporting V1 subunit G1)
- ATP6V1E2 (ATPase H+ transporting V1 subunit E2)
- ATP6V0D2 (ATPase H+ transporting V0 subunit d2)
- ATP6V1C2 (ATPase H+ transporting V1 subunit C2)
- ATP6V1B1 (ATPase H+ transporting V1 subunit B1)
- ATP2C1 (ATPase secretory pathway Ca2+ transporting 1)
- ATP6V1C1 (ATPase H+ transporting V1 subunit C1)
- ATP1A2 (ATPase Na+/K+ transporting subunit alpha 2)
- ABCC8 (ATP binding cassette subfamily C member 8)
- ATP6V1D (ATPase H+ transporting V1 subunit D)
- TAP2 (transporter 2, ATP binding cassette subfamily B member)
- ABCG1 (ATP binding cassette subfamily G member 1)
- ATP4A (ATPase H+/K+ transporting subunit alpha)
- ATP6V1H (ATPase H+ transporting V1 subunit H)
- ABCC12 (ATP binding cassette subfamily C member 12)
- ATP6V1G2 (ATPase H+ transporting V1 subunit G2)
- ATP2B3 (ATPase plasma membrane Ca2+ transporting 3)
- ATP13A4 (ATPase 13A4)
- ATP6V0D1 (ATPase H+ transporting V0 subunit d1)
- ABCB6 (ATP binding cassette subfamily B member 6 (LAN blood group))
- ATP6V1B2 (ATPase H+ transporting V1 subunit B2)
- ATP7A (ATPase copper transporting alpha)
- ATP2A2 (ATPase sarcoplasmic/endoplasmic reticulum Ca2+ transporting 2)
- ATP6V1F (ATPase H+ transporting V1 subunit F)
- ATP1A4 (ATPase Na+/K+ transporting subunit alpha 4)
- ATP2A3 (ATPase sarcoplasmic/endoplasmic reticulum Ca2+ transporting 3)
- ABCB11 (ATP binding cassette subfamily B member 11)
- ATP6V1E1 (ATPase H+ transporting V1 subunit E1)
- LMBRD1 (LMBR1 domain containing 1)
- ATP6V0A4 (ATPase H+ transporting V0 subunit a4)
- ATP2B1 (ATPase plasma membrane Ca2+ transporting 1)
- ATP13A3 (ATPase 13A3)
- ABCB9 (ATP binding cassette subfamily B member 9)
- ATP6V0A1 (ATPase H+ transporting V0 subunit a1)
- ATP6V0E2 (ATPase H+ transporting V0 subunit e2)
- ATP13A2 (ATPase cation transporting 13A2)
- ATP8A1 (ATPase phospholipid transporting 8A1)
- ATP7B (ATPase copper transporting beta)
- ATP5F1B (ATP synthase F1 subunit beta)
- ATP13A5 (ATPase 13A5)
- ATP6V1G3 (ATPase H+ transporting V1 subunit G3)
- ATP13A1 (ATPase 13A1)
- ATP6V0E1 (ATPase H+ transporting V0 subunit e1)
- TCIRG1 (T cell immune regulator 1, ATPase H+ transporting V0 subunit a3)
- ATP4B (ATPase H+/K+ transporting subunit beta)
- ATP6V1A (ATPase H+ transporting V1 subunit A)
- KCNJ11 (potassium inwardly rectifying channel subfamily J member 11)
- SLC36A1 (solute carrier family 36 member 1)
- ATP2C2 (ATPase secretory pathway Ca2+ transporting 2)
- ABCB10 (ATP binding cassette subfamily B member 10)
- ATP6V0A2 (ATPase H+ transporting V0 subunit a2)
- ABCG4 (ATP binding cassette subfamily G member 4)
- ATP1B1 (ATPase Na+/K+ transporting subunit beta 1)
- ATP1A3 (ATPase Na+/K+ transporting subunit alpha 3)
- TMEM94 (transmembrane protein 94)
